RNA-binding protein and cell line: GRWD1 HepG2 (part 1 of 2)
Species: Homo sapiens
Database: ENCODE eCLIP, as collected in the RBP Gene Set Collection v1.0
Content: genes whose RNA carries reproducible eCLIP peaks of the protein in the named cell line

Bound RNAs (4919):
DBNL POLR1D SBF2 EWSR1 ESYT1 BIVM DIDO1 MAGI1 RNF103-CHMP3 STIP1 MAPRE1 ANKRD17 EPS15 PAN3 PICK1 PRPF3 LSM14A BLTP3B GBA2 NDUFAF8 RBCK1 RGS3 BIRC5 COL9A2 SMARCA5
DBF4 HERC2 RASGRF2 PEX13 CLPTM1 BCS1L TBL2 LINC01515 ABCA11P PARP2 INO80 INTS1 NICN1 ARHGAP35 PARD3 CALD1 SLTM TTI1 DDB2 ZC3H13 SLC44A5 RPAIN LZTS2 PCM1 CRTC2
VPS39 FAM169A WBP11 HYPK TACC2 TRIOBP DPY19L3 UBN1 PKM HNRNPAB DCBLD1 CCNA2 CELSR3 FBXO11 ACO1 NSMF RARS2 KMT2E NCAPG RNF115 ECT2 SF3B3 METTL22 VPS35 PDAP1
SGK1 SNHG32 DHX40 PLEKHA1 TRUB1 REST LATS2 PHKG2 RERE SYNJ2BP ACBD4 RCHY1 TRIM13 NPM1 PDS5A MYOM3 NEK8 MYC MIMS1 UBR5 ZNF268 PTPN12 MRFAP1L1 SMARCD2 EMSY
LONP2 MAD2L1BP NIPBL DNAJA3 CLIP1 LBR PPAN-P2RY11 ARHGAP4 C8orf76 PRKRIP1 DOCK1 GNL2 POLR2A PICALM OTUB1 ZGPAT GRSF1 ETFB CENPF ITPR1 LYRM1 GREB1 MAP3K4 TTC6 FBXO21
CDR2 NAA50 SLC22A7 ABCF1 MRPS28 TTC27 UBE4B MIR3652 ZNF160 SETD1A SMG1 EIF2A PPT2-EGFL8 ACP6 BAIAP2L1 ATP6V1H TRAK2 MYO1D BOLA3 POGZ PCGF3 MYO5B FAM120C CNOT1 PPP1R10
KAZN GTF3C2 NFKB1 RAVER1 HSPA5 OSBPL2 METTL17 PGAM5 SMG9 COPS7B IQCB1 BMP4 ACOT9 PACS2 ACBD6 ZBTB38 ATP5F1D MTUS1 RYK CIP2A TRMT61B AP2M1 ABCC1 CDK5RAP1 WDR70
ODF2 SMARCE1 ARHGEF10L DIS3L2 PAPSS1 CSTF1 MST1 STMN3 JADE1 GOLM2 E2F6 KDM2A STAG2 NDUFA3 EXOC3 CALM3 PRPF8 METTL5 TBC1D9B C20orf204 ARID5B ZRANB3 CRCP ARF3 PNISR
FARP1 SCAPER GLMN SLU7 PPP1R12C ANKHD1-EIF4EBP3 ZNF544 KNSTRN UQCR10 ING4 REXO1 METAP1 NGDN LY6G5B ATF6 YAP1 RDX FRAS1 MICU2 SF1 ASAH1 BEX3 BIN3 OXLD1 EED
HAT1 RAD52 MASTL GSAP DNPEP STK11 ACAT2 FKBP10 SLC17A9 NCBP3 CYP27A1 UBTF NAA35 FNDC3A EIF5A B4GALNT4 CHMP5 GDI2 KYNU MIR924HG NIPA2 PTCD1 ZNF189 HEATR5A GET1
EPG5 CCDC125 DNMT3B BAZ2A ROCK2 HDDC2 OPTN GTPBP6 MLF2 SCN9A AFG3L2 PKP4 RUFY2 CCDC88A BCL6 U2AF2 PTGES3 GNPAT ZNF207 ARFGEF2 KLB C21orf58 SPTLC1 MRE11 BUB1B
ROCK1 ZNF266 SOX5 NRP1 RORA MYH10 PRELID3A PHACTR4 PFKL PGM3 CLK1 GLG1 EMG1 TBX3 MRNIP PPIB RPS24 DGCR8 ZFP36L2 DROSHA MRPL27 AP2A1 KLHL18 TMED4 TSTD2
UBP1 CNPY2 IQGAP1 PLEKHA2 BRMS1L PEX1 FGFR1OP2 DDX19A RAPGEF6 SOX9 OSBPL3 DHX37 SPP1 DDX6 MYO7A LENG8 GDPD5 ZNF644 FHOD1 PHPT1 GPC6 SEC24D DYNC1LI2 C1QBP DUS1L
POLR3GL ISY1 PABPN1 HEATR1 SORBS2 GFPT1 ANKS4B VPS36 PIN1 EPM2AIP1 MDC1 NAV2 GATAD2B BMS1P20 NUP42 SPPL2B CYFIP1 UBE2Q1 BAP1 DLGAP4 NBPF12 CCDC93 COBL TRIM66 WDR33
FBXO38 BROX GSTO1 ATAT1 LGR4 MLLT10 ABHD14A-ACY1 PPFIBP1 PLCB3 ENTPD6 MPHOSPH9 USP21 SLC35E2B MRPL16 ZNF563 CD151 VGLL4 SNX29 SMARCA4 MRPS25 CHMP6 TTLL4 ZNF292 CHTF18 CKAP2
PLEKHA6 SUDS3 DLG5 BEND7 DHX38 MFN2 HMOX1 LRCH1 AHCYL1 COP1 TFPI GOLGA8B CAMK2G STAG3L5P-PVRIG2P-PILRB SSU72 CEBPZ VPS51 SLC25A39 CKAP2L AIFM2 KIF20A GLYR1 CHN2 TMEM120B INVS
NKTR ADAM9 ANKHD1 WDR27 TRIM33 MRPL9 SEPTIN10 DDX31 BLOC1S5-TXNDC5 PRR11 NUSAP1 ACD KRT8P39 PGRMC1 KIAA1217 EIF3G PLXNB2 ALKBH3 INIP HOMER1 SRP54-AS1 AKT1 FGG USP34 H2BC8
NEK6 ERGIC2 ACACA ADNP ATP9B RUNDC1 ASAP2 A1CF UBR3 GRAMD1A ITIH3 STARD4 CTNNBL1 PPP1R42 CSNK1A1 VEZT UGGT1 DNAAF9 PLCXD1 MREG NUDCP1 CFL1 TMX1 TMEM44 ROGDI
MYL5 REC8 KDM4A KCTD10 SPINDOC SNRPD3 STX6 SPRED2 CDH2 APOLD1 MVD ZMYM3 SMG7 RNMT NDUFB1 POLE3 ATG14 MRRF AKNAD1 AP1B1 CWC15 PPME1 PARP4 ETS2 PCNA
EIF5 CPVL CRELD1 EBNA1BP2 CWC25 TEAD3 MYO1B CEP152 MTERF4 RBFA WHR1 UBQLN1 GAS2 PARP1 RHOBTB1 CDC6 SF3A3 SPIN3 TMEM237 SHPRH EMC9 CYCS MED21 CTBP1 SLC2A3
CALM2 DUSP8P5 FAM153CP TXLNA UBE2Q2P1 DDX52 CEP83 SND1 SPTLC2 PIBF1 MYO9B HERC2P2 NDUFB8 NRIP1 CFI RAP2A SMNDC1 GPHN NFIX SFI1 SLC25A13 SRP54 FAM20B ARPC5 RBM5
DIS3L AIG1 LCORL SRC TIMM10B SMC3 ING5 DOCK7-DT NCOA3 ASMER1 SLC13A5 KIFC1 PTMA CLU SF3A1 HDHD2 NF2 KIF13A RNF168 ALG5 HMBS WDR45B YWHAG FOXK2 TNIP2
EDEM1 ECPAS RNF8 PBRM1 ERVK3-1 ANXA6 UIMC1 RNF169 ID2 SFPQ ABHD3 RNF4 TAFAZZIN PSAT1 RTF2 TRRAP HECTD4 SDHB HMGN1 SRRM2 JPT1 SGSH PRDM10 DNAJC25-GNG10 SFT2D1
WDR36 MTA1 SLC12A4 CYP20A1 APEH ANKRD42-DT HSPA1A SOD1 UPF2 TRIM41 ZC3H18 SMAD3 LRP8 NSD3 NFS1 SVIL-AS1 ZNF652 PDPK1 PMPCA MICB ATP13A3 DAP PNCK DSP L3HYPDH
KLHL42 FLNB SLC24A1 FAM204A CDCA3 CCDC137 SYF2 GET1-SH3BGR ABCF2 UBB ATRX MCM7 MIR1181 HELZ PGAP1 PMM2 STK26 NDUFAF2 POLR1A PIK3R1 ZHX1-C8orf76 ITM2B KHSRP NAA25 AARS2
RFX3 MAST4 COL9A3 MFF EIF3B TRIM39-RPP21 YTHDF2 PROC SLC22A23 DRG1 SEC24A MARCKSL1 LARP1 R3HDM1 STAM GUK1 SMARCC1 ZNF274 PRKY UBE2E1 TCHP KLHDC4 MBTD1 SKP1 FANCA
TADA2A SMS AGPAT5 STMN1 FSD1L KMT2A GOSR2 HDAC2 HGS ZNF76 DLST SLC9A8 AP3S2 ACVR2A KHDC4 ACSS2 TIMMDC1 KATNIP TRIP12 RBBP4 DBN1 DUSP6 PPP2R2D ABCA2 COL7A1
EDF1 DNHD1 ACAA1 SUN2 JAG1 DNAJA1 ECD USP9X ERICH1 CBX2 BCAR1 PHIP CMC1 KIF2C PLXNB1 NUP214 ACOX2 HNRNPUL2-BSCL2 ECI1 DPP4 IGF2R POLR3K ARHGAP1 CROCCP2 CCT8
BBS9 CIZ1 SPC24 PFAS HNF1A KHK BLTP2 ZNF106 EIF2AK4 MFAP1 PABPC4 TUBGCP4 ELMO2 PDIA5 RRM2B BCAT1 WDR74 NEK3 SPTBN1 PPP2R5C NDST1 ANKRD13A RAD23B SOBP XYLB
GAS5 ALS2 FBXL21P POR YTHDC1 RALGPS2 RBM28 ACOX1 HSDL2 ARMH3 RPAP2 ATAD3B PSMF1 MGAT4B LAMTOR1 CERS6 RALGAPA2 HPS1 RASAL2 SAR1A MED8 PPP1R26 CYP4F33P GMFB MRPL50
ANAPC1 STRIP1 GHITM PKD1P6-NPIPP1 PAXIP1-DT GIGYF1 GTF2I QARS1 APBB2 EFHC1 IFT122 TULP4 ITGB1 GTPBP10 FLVCR2 CPQ TRMT1 MAT1A RAF1 APOE PKD1P6 LSP1P5 RABGEF1P1 MRFAP1 UBA1
NKAP MYCBP2 PDLIM5 ANKRD13C CDC73 PAFAH1B1 RNF43 TXNRD1 IPO4 SPICE1 ZNF202 ZBED1 NT5DC3 ABCC10 MPHOSPH10 UTRN BHLHE40 SPAG5 NPIPA1 FASTKD4 PPP1R7 LTV1 TCEAL9 PPP2R3B MST1P2
GOLGB1 ZNF226 LSM7 CAMTA2 EPB41 FAM171A1 VPS11 MAPK8IP3 MRTFB PTOV1 EIF2B5 FBLN1 NCBP2 PXN ACLY METTL16 CDC27 IDI1 ZSWIM8 CLNS1A LSP1P4 GSK3B ADSL PMPCB TIMM23
ATP5ME LUC7L COQ9 HAUS5 ZKSCAN8 KANSL3 TMA7 RBM4B GCDH EP400P1 PHAF1 ECHDC1 RTCA PPM1H PRMT1 CEMIP2 KSR1 CAMK2D TMEM150A SFXN5 CTIF NSA2 SRCAP IPO7 DCAF12
PCID2 NPHP3-ACAD11 TOB2 NEIL1 FTCD KPNA6 APEX1 PPP1R16A COG7 FLII TAF1C LNPK RBM12B CS ILF2 CDK13 SETD4 RBM48 SNRPD2 RCOR1 TSPEAR-AS1 CPSF3 CALM1 RAB18 DERA
CRYL1 DNAJC5 MARS1 POLR1HASP VPS8 LRRC75B GIT2 JMJD6 BUB1 RPRD2 DTX2P1-UPK3BP1-PMS2P11 DDX51 FNIP2 HDAC3 ZFAS1 FBXO31 DAAM1 PCIF1 CCDC183 TMA16 FNTA TAS2R14 CRYBG1 CMSS1 ASPM
TELO2 MRPS7 NAA16 DDX24 ETF1 RAC3 FXYD1 PIF1 PROX1 TLN1 HOOK2 AGO1 TGFBRAP1 EIF2AK1 NOP2 DCTN4 DPY30 CAPZA1 ACTR3B MYL12A MRI1 CFAP97 SAE1 KRI1 E2F1
ZNF496 ARMC8 TASOR PHC3 CA5A TOX4 PRDX3 DGKD RNF111 MAP3K1 MVB12A SDC2 PRPF39 NADSYN1 FXN KIAA0319L LRIG1 TMEM18 PDLIM7 BFAR ITCH MTCH1 RIPK1 TAF15 CEACAM1
HM13 PHF1 STXBP4 KANSL1 ANP32E GINM1 SEC23B KAT5 KLHDC2 SKIC2 PRORP MKS1 RPRD1A UHRF1 FIRRE AGK YY1AP1 ARHGEF2 LARS2 SAMD1 CENPU AMFR EP300 ZNF791 METAP2
ARL1 CBFB CARS2 GALE EEF1E1 TJAP1 DHRS1 NR1H4 ESYT2 NARS1 SUPV3L1 CHKB ANPEP NBR1 CSF3R ZNF512 NUCLEOLIN CIAO3 VTI1A MAP4K3 VPS28 APPBP2 LONP1 POLR1G PPP1R21
PPIP5K2 VPS13C CSNK1G2 MAML1 SLC7A5P2 AMPD2 RBBP7 CPAP NUDC NT5C2 VPS26C LTB4R2 PSMC2 SPOUT1 NMD3 STX16-NPEPL1 OLMALINC TSPYL1 CCDC14 GPATCH4 UAP1L1 NDUFB2 TRIM27 PALB2 DDX49
IKZF5 H2BC5 ANKMY1 MLXIP UGGT2 LMBR1 SMARCAD1 ZBED5 CSPP1 MCM3 CKS2 RABEPK LRRC47 URM1 RASSF3 FNBP1L TANK IKBKB SLC25A32 POLR1B NADK LRBA SECISBP2 RPS6KA3 GPBP1
SEC22A PPFIA1 ZRANB2 CDC25B YY1 CC2D1A HMGXB3 SLIRP TMEM259 IGF1R WDR19 DCAF7 TBCK SNRPA FUS TICRR RAB2B CEPT1 LINC00261 PARP3 STK39 MSH5 ZFAND3 DYNC2I1 CAPZB
ZHX2 GRHL1 LIN7A RRP7A IPO5 NAPB PPP1CB SUPT16H F11 GNA11 NEDD4L NCOA2 COX6A1 PPT2 ZNF195 DNAJC15 SNRNP40 ODC1 IGF2BP1 ESF1 DEAF1 SP3 TRIM35 SMARCD1 KMT2C
CCDC144NL SH3BGRL2 CLIP2 SAFB C11orf24 GATB SPAG9 FOXJ3 SUPT5H HDAC10 H1-4 MKI67 TAF1B GABRE TUBG2 VPS45 IST1 SYTL1 TONSL PLA2G12A SLC25A30 RALY SAMM50 PCNX3 RNF31
MDM2 PVT1 UBR2 ARHGAP32 TLK2 RAB3GAP1 BIVM-ERCC5 MAP4K4 CUL4A PLK1 TXNL4A ARAP1 NGEF SNRNP48 ARIH2 RAD51B ATE1 STAT2 KCMF1 CTNNA1 RNF149 HMG20A MCM4 MICALL2 LSM14B
DHRSX RAPH1 KDM5C DDX27 THUMPD1 PDIA4 SERPINA7 SEMA4C SECISBP2L BCOR GTF3C3 KDM5B SLX4IP CHD4 NCOA6 UNK PURPL ABLIM1 GGCX AARS1 GGA2 TTF2 SH3PXD2A TCP1 KRT18P31
APOC1 SNF8 AEBP2 COG6 WSB1 CNPY3 ZNF649 RNF123 ZMYND8 CHCHD3 TRIP11 MARCHF6 COXFA4 TAOK2 PUM2 INSR SETDB2 FBXO22 STAU1 FNBP4 DIP2A LTN1 MYD88 LINC01138 GPR35
ACSF2 CEP104 S100A13 QTRT1 TMEM135 L3MBTL1 TAF1D INTS2 USO1 NAA10 NCAPH2 CHURC1-FNTB WDR59 ANKIB1 FGFR1 PLCXD2 DYNC1LI1 CFAP298-TCP10L LINC01948 PPP1R2 RHOF NUMA1 SELENOS NCAPG2 H1-2
ABCC5 RPRD1B OSGEP VTI1B PRRC1 MIR1227 RLIM ENO2 ANKFY1 AGTPBP1 RNU6-9 HABP4 PDCD5 HIPK3 CSNK1E TMEM184A ADH6 CRYZL2P-SEC16B PSEN1 TPCN2 IGF2BP3 RALBP1 PSMA6 BCL2L2-PABPN1 OGFOD1
HNRNPUL1 RUVBL2 TNKS COPA CDC42 JMY GTPBP4 FANCG COA8 EIF4A2 ELK4 ERLIN2 PPP1CC NIPSNAP1 UBE2Z TMEM45B NOC2L PRKAB2 SCMH1 NDUFA10 LRPPRC DMXL1 MYPOP SPIRE2 SUCO
BST2 INTS6 UPF3A DENND5B CLCN6 CSNK2B NOTUM LIN52 MIR3916 PTMS WASHC2A THBS1 VRK2 MAP3K2 MTA2 SPATA20 COPB1 CNKSR3 STK36 ZNF26 TNRC18 NFIC KIAA0753 CARS1 IARS1
ZDHHC14 C11orf58 DMAP1 CUL2 H2BC17 C1orf35 KNOP1 CLEC16A DAB2IP PALM2AKAP2 HNRNPM SPCS3 CHURC1 PHF13 CHMP3 MYO19 SNX5 ATAD2B FERMT2 PKN2 SLC31A1 SNRPN KIAA1958 MCCC2 ZNF500
NFATC3 NT5DC2 FRA10AC1 FAM13B NCR3LG1 WWOX TIMM13 LIMK2 TFG HMGA2 TASOR2 DDI2 PCMT1 ZDHHC4 GCA FIGN TRIM38 SNX4 MEGF6 PLCB1 BAX VEGFA CTDSPL2 UTP6 GTPBP3
ALKBH2 PFDN2 ZFHX2-AS1 NDUFS2 MAP7D2 MOCOS NIN HDAC6 GGA3 FTX LAMA5 RNPS1 MLLT6 GARNL3 SOX13 PET117 ABCC6 TCF25 CASTOR3P IL17RB MXI1 ALDH18A1 TBC1D22A POC5 RNF10
GMCL1 PYGO2 GARS1 EHBP1L1 CNOT2 USP7 FRK LGR5 ENPP3 ZMYM1 PDXDC2P-NPIPB14P PTPRA DHX9 ENOSF1 NFATC2 DAPK3 NBPF1 HAAO BMS1P4-AGAP5 CASC3 LINC01270 CTNNB1 UBN2 PLEKHB2 ARFRP1
RFX7 P3H1 DKK1 XRCC6 MIR6501 MTHFSD ANKZF1 SNHG6 POFUT3 PLEC TADA3 ANP32B HHEX F7 LDAH ZNF672 SPATA13 MAPK12 WASHC5 SAP130 KANK4 MUS81 SRPK2 UBTD2 PDPR
NBEAL1 WDR90 SFXN1 APAF1 COL18A1 ZNF133 RNF216 MBD6 SLF2 SULT1A1 CYTH2 PAGR1 LMAN2 LRRC1 TCF20 CEP95 STARD7 PKDCC STXBP6 ADK HAUS4 PRPF38B SMC1A DDX39A NFKBIZ
ALAD ZNF562 ABCF3 ERLEC1 INO80E MKLN1 PLD5P1 DCAF11 CTNND1 H1-0 WAPL GOLGA3 RABGGTA CYFIP2 AP2B1 PMS1 TOMM20 IFT140 CREBRF OTULIN ZC3H14 PSMD6 NUP153 OSER1 GTF2F1
ACIN1 C22orf39 SPOPL SMCHD1 IPO9 IFRD1 ZFHX3 ARIH1 RHBDF2 NOM1 GNL3 BTN2A1 SH2D4A WWP1 CLK4 DKC1 DHX34 DOCK6 STK24 TRIM39 SYMPK FMR1 AKAP12 WDFY2 SLC26A1
AHI1 LIMA1 RELN FASTKD2 UBE2D2 GCKR ABCD4 CBFA2T2 NCLN CYC1 FAM120B ACBD5 CARD10 RRP15 TBPL1 PGP TMCO1 SLC4A7 HMGCS1 COMT QTGAL IDE PANK1 LINC01089 PRKCZ
DGAT1 SYNJ2BP-COX16 BICD2 PIAS1 ZDHHC5 SNAPC4 KRT18P15 CPPED1 SH3KBP1 UBA5 ZNF317 CENPB VCP PRKDC VPS52 DDX39B SNX10 CCNB1 COA1 WDR4 FYRD1 MAFG SETD6 SRP68 TK2
CNP ACBD3 TPM3P6 STRN4 DAGLB TCF3 LARP4 RELCH PDXK CASP8 MORF4L2 EIF4G2 GPS1 HISLA USP14 EHMT1 SCML1 CTBP1-DT ARHGAP26 CCNT1 HAGLR ANKS1A VDAC2 BECN1 BBX
SIRT7 TF PPP6R1 XPO7 HPS4 SRSF2 GCLC TNPO1 KMT2D PHF3 MYO18A IVNS1ABP MAML2 ACY1 TRA2B GPS2 LRRC37B TEPSIN DNAJC9 ABCB4 ARHGAP11B PEG10 OTUD5 TBC1D4 NEDD4
KAT6A NFE2L2 ABL2 ANAPC5 NAB1 AGO3 NT5C3A PA2G4 SHANK2 NDUFV1 HK2 ZNF783 NRDE2 STX16 SCO1 ERBB3 CANX HMGB3 CCDC32 SPHK1 TXNL1 FBXO7 SRSF7 ZC3H7A PSME1
DCUN1D4 FAR2P1 BRIP1 FAM3B LRCH4 ZNF124 C2CD5 PPFIBP2 ABCC6P2 EXOC7 TLK1 CCDC88C CARD8 USP33 SPART EPHB4 PKD1P2 MARCHF5 AKAP8L REPS1 CA13 E2F3 MTHFS STX7 ZMIZ2
GNAS ARPC2 ACTR1B CCDC162P SOCS1 MALAT1 DDA1 RBBP6 CCS ARID3A FAM13A MRPS34 GMPPA RNF44 HSBP1L1 BPNT1 HERC1 TNIP1 SMC4 ZNF692 DLGAP5 PDHB FGFR4 MRPL28 STXBP2
MTDH B3GALNT2 TUBGCP5 NMT1 FNDC3B KPNA2 CFL1P5 GPAM RPTOR TRMT11 CNOT3 CNTROB AKAP9 ANKRD27 ABCE1 GAK TRAP1 PARN AURKB TSR1 SEC22B COPS6 CCDC34 SLC7A6OS BCCIP
TRNT1 CBX4 USP22 KCTD3 ENC1 SKP2 EIPR1 CIT CD46 BMS1 FAM20A HDLBP MED13L VAPA CDKN1A FHIP2A FBXW11 RPL41 N4BP2 YIPF3 RPS15A SRSF4 PAH CLIC4 ST3GAL2
WDSUB1 RRP1 LRPAP1 GRTP1 TAOK1 GNG5 HPD TIMM44 CRY2 DENND4C PRKD3 NRBP1 ATP2B4 ABCG5 E2F4 NECAB3 TRIM28 BRD7 SLC25A36 ASB1 ATP5PB LRCH3 ARL2-SNX15 KRABD4 FKBP4
STK25 PTPRN2 GLDC MED24 RILPL1 COA5 GATA2-AS1 TM9SF4 NT5C3B OCRL XPO5 STAT1 CUX1 ASL HCG18 POLR3A ITGA1 PIEZO1 VPS29 SNAP47 FARSB KIF13B RRBP1 MINDY2 GBE1
CERK SMARCA2 ERGIC1 IFRD2 FGFR3 CFB SNAPC3 MAP3K7 CYP4F27P METTL23 HDGFL2 RHOA RALGAPA1 ARFGEF1 EHBP1 AGMAT ERCC5 DAZAP1 INTS4 PIP4K2B FANCL PHYH JTB EIF4E2 C1orf174
INTS11 GCFC2 REXO5 OTUD4 DDX3Y STAT6 ACAD9 SNIP1 MARK2 METTL2B TRIT1 NAT9 ZBED6 TOMM40 ORMDL1 CDK11A OGDH TP53BP1 PSMC3 MET PRH1 PRP4K MAP3K13 CCNH RAB10
STRBP XRN2 KIF11 CAD HNF4G EIPR1-IT1 AKT2 HSP90B1 GRHPR CACYBP HNRNPK SLC2A4RG LZTR1 NISCH SRP72 TVP23C-CDRT4 IL1RAP CAPN1 DDX19B SULT1A2 SMYD4 COMMD10 DYNC1I2 SREK1 C19orf53
UROD TRAPPC6B PRMT2 SYNE1 PHACTR2 SUZ12 LIG1 CHD3 GGA1 AUP1 BARD1 TAF1 HIBCH PABIR2 ZNF407 PLLP DLEU1 ATP1B3 GLS DYNLL1 POGK TCF12 GTF2H1 BABAM2 DUXAP10
LLGL1 CENPV NSMCE4A PELO SEC63 NUP62CL CBX1 ZFX ASPSCR1 TGIF1 MTA3 NPHP3 IMPA2 HMGB2 RIOX2 CDK3 SAMD4A FAT1 PHB1P2 MIR34AHG NOL4L SRRT CDCA2 RPL37A CHD1L
MYL6 ZNF731P PHKB POT1 ZCCHC14 TP53INP1 DCAF6 P4HA2 SLC39A11 EEF2K CDC37 KDM3B ARHGAP11A-SCG5 PRKAR1A FCHSD2 USP48 ZNF24 INTU MYO10 NR1H3 PIAS4 YBX3 EAPP TCF7L2 KRT18
PEDS1-UBE2V1 MMADHC-DT UBA6 CEP72 PHF14 ECH1 MIR6879 RNF138 PMS2P3 CCNF EPAS1 HSD17B7P2 PSME3IP1 MARCHF7 TGFBR3 DHX15 TFAP4 CNTRL ZMAT2 NUDCD3 MORF4L1 SMC2 CCDC134 IREB2 DESI1
PELP1 TBC1D23 MYO5C SCRN1 NEMF CCDC47 MRPS26 H2AC17 ZFPM1 SMO HDGF SHPK SEL1L CNOT6 BCKDK SSBP1 PRIM1 NRBP2 TBCB TPP2 EME1 TP53 SNHG20 PIPOX HYOU1
LZTS3 NDUFAF5 ACSL4 HSP90AA1 RC3H1 KAT2A CCNL1 PHTF2 ATF6B DDX54 SPG7 LINC03009 ARSB CCDC144NL-AS1 DDX17 PRMT3 MAP4 DGLUCY NT5DC1 CLK2 PHLDA1 ATF4 CDHR3 TMEM141 DHX32
UQCC1 PRIM2 NUP58 COPB2-DT PAFAH1B2 FTH1 PRRC2A RUFY3 CLCN7 KDM5D CALCOCO2 H3C3 NPM2 NUP188 SLC7A6 OGA CHD2 DTX2P1 DDX55 AKR7A2 FDFT1 SMG1P3 NAP1L1 HSPG2 DRG2
QNG1 PTBP1 WDR62 AXIN2 BDH1 EIF2B4 ARL2 CDK6 QRICH1 MCM6 WDR20 FSAF1 RBM6 XBP1 PUM1 TXNDC9 KRR1 NCAPD2 RPL23A VARS1 EI24 ISCU TERF1 MTG1 TNFAIP3
SESTD1 BBS2 RANBP3 ZNF134 PPP1R12A DNAJA2 RPLP2 NAB2 NSUN6 MRGBP KNL1 DCAF1 LSR SEPTIN11 RPF2 DIAPH1 LRP1 HNRNPH3 SLC25A16 COX14 PDXDC1 SEPTIN8 AAK1 CAMSAP1 PCBP2
DISC1 EFNA1 HBS1L RCAN3 RGN ZNF394 IKBKG FAM193A RAD23A RBM22 DCAF5 ASMTL-AS1 WASH3P PPP1R37 ZC3H11A TSLIG2 NQO2 RPL22 NPHP4 DEDD CCHCR1 TPM4 TTLL5 PEG3 TFB1M
RAB17 MAD1L1 LINC02980 CCT5 TOR1A PDCD4 IFT38 BTRC TFIP11 RB1CC1 DHRS2 COG4 MSH6 FUBP3 LCMT1 AZI2 KCTD21-AS1 CCDC142 KIF3B NEDD8 DAXX FBXW5 MYBL2 BMS1P4 CPNE1
FHIP2B PTPRM PACS1 ZNF614 ITPA YAF2 TMEM147-AS1 G3BP2 DYNLL2 ABT1 TMEM248 CBX3 MND1 HMG20B PNN FOXRED1 H2AC21 MED13 PRPF31 PPP4R4 AKAP17A DSTN NOP56 SNHG25 MGRN1
CUL7 ZNF219 NDC80 PIGL NDUFAF4 EIF3K TVP23C TMCO6 POLR2D WNK2 FRYL ZNF8-ERVK3-1 EIF1AD LIPC MSH5-SAPCD1 RREB1 CLASRP VPS4A CDS2 FER FCHO2 ATP1B1 DMTF1 USP36 PRMT7
MORC2 CCL15 NPLOC4 AP1M1 DIP2B ORC6 SH3GL1P2 GIGYF2 IER3IP1 UICLM CLINT1 DDX11 ZNF12 TBC1D14 ABCC2 MPDZ PSMA4 BCL2L2 FBRSL1 ITGB1BP1 MOB1B SS18 ARRDC1 ACSM3 MCEE
RPA3 RANBP9 SLK RAB5B GART CEP295 FOXP4 MBNL1 PILRB MMS19 IMMT EXOSC9 ZNF318 ARMCX6 ELOVL6 ZNF556 ABHD18 TENT2 DDX1 GSTK1 LRRC57 DEPDC1B SKI PTPRK PDCL
MON2 PPP1R14B TUBGCP6 MFSD11 POLGARF ARHGAP12 TMEM181 SYNGAP1 ORC2 ERI3 NDUFB10 GALT EEF1D ZNF451 CCAR2 TUT4 RBL1 TENT4A USP25 MIRLET7A1 RFC1 ST13 CIC IQSEC1 THRA
PECR POLR1C N4BP1 MNMIP1 STARD9 WBP4 SYNJ2 HIRA SERF2 MXD1 ASCC2 SCN1A DDHD1 PSMC5 MYO6 DMD KDM5A CLCC1 MAPKAPK5 PBX2 VPS25 LRRC41 PPIL4 UTP11 EDC4
SMG5 LIMD1 UBR1 ACTG1P3 NOB1 RBM10 RNASEH2C PTPN1 SMPD4 PSMB1 PLK4 RASSF4 PIGG ZDHHC20 PIK3CB PFDN4 HARS1 UBE2V2 TSTD3P RECQL4 ITGA6 CCNB2 VAPB IDH3B SRP14
FTSJ3 AFG2A NDFIP2 OPA1 SIPA1L3 KNTC1 LRRC61 ZZZ3 BSCL2 KIAA1586 CCNYL1 NXN ARHGAP27 ANKRD36C RPS20 KYAT1 FBXW2 EDC3 RABGAP1 CUL5 SRSF11 KAT14 INCENP OSBPL8 PHF7
PDXDC2P PI4KAP1 CCND1 TACO1 SPSB3 C5 CHP1P2 NUP210 DNAJC8 KANK1 KIF1B NAPG NARS2 CREB1 UTP18 CDKAL1 NELFCD EDRF1 ASB3 PLXNA1 ZNF782 NDE1 PIGF CIAPIN1 ARHGDIA
TOP3B ARVCF ATXN2L WDR3 TARS1 ATRAID ZNF706 TRMT6 ADAR DCAF13 PRC1 RPS7 TBC1D13 WDR35 SMARCA1 BLTP1 CTC1 CPSF1 FAM193B EZR LSM3 YTHDF3 CARHSP1 MSH2 RALGAPB
SLC25A1 USP15 BCL2L1 EXOC2 PREB PHF8 PSMD14 DHX16 SNX6 TAB3 SUGP1 MIPOL1 PAIP2 TCIM POFUT1 GNE CYGB CHRD BRWD1 CCDC50 SCAF8 ZNF326 DNTTIP2 UBR4 DNAJC10
HUWE1 DNAJB1 PES1 HNRNPU FGGY DDX21 YWHAQ STK4 TSC1 CAPRIN2 MAPKAPK3 HOMEZ DHFR ENGASE GBF1 HNRNPA2B1 AGAP1 ARHGEF39 SART1 HJURP TTC17 AEN SLC38A5 KDM1A ASH2L
MIA2 CSDE1 RPL38 SEC62 MED10 SASH1 RAI1 FOXP1 PDCD6-AHRR H2BC15 EBAG9 IBTK RNF7 ZDHHC16 PRKACA BYSL NSMCE1 DDIT4 RPL6 POM121C MIA3 LIN28B G2E3 MIR146A COPG1
RICTOR LRRFIP1 VPS9D1 RALB KAT7 SPECC1L-ADORA2A IVD PDE3B USP9Y GEMIN4 STAG3L4 OSBPL10 ASH1L SLC2A9 CLMN CTTN GADD45GIP1 HTT TTC31 UBFD1 UVSSA ZNF813 CCDC12 TBL1X ARHGEF18
